Gene set: PMC5842026-mmc4.xlsx-tfbs 48H dn-Factor Name
Species: Homo sapiens
Database: Enrichr library Rummagene signatures
Study: PMC5842026
Set type: gene sets mined from supplementary tables of open-access papers
Resource: https://rummagene.com/

Labelled down (55):
ATF3, BCL6, BHLHE40, CEBPB, CREM, CUX2, DBP, E2F2, EGR1, EGR3, ELK4, EPAS1, ETV3, ETV6, FLI1, GLIS2, GRHL1, GTF2I, GTF2IRD1, HES1, HIC1, HIF1A, IRF7, JUNB, KLF3,
MAF, MAFF, MAFG, NFAT5, NFE2L2, NFIX, NFKB1, NR3C1, NR4A1, NR4A2, PLAG1, POU2F1, PPARA, RARG, REST, RFX2, RUNX1, RXRA, SMAD5, SOAT1, STAT1, STAT3, STAT5A, STAT6, TFEB,
TP53, XBP1, ZBTB14, ZBTB7B, ZNF219
